Organism: Homo sapiens
Source: miEAA, miRWalk GO mature

microRNAs (90):
- hsa-let-7a-5p
- hsa-let-7b-5p
- hsa-let-7e-5p
- hsa-miR-1-3p
- hsa-miR-100-5p
- hsa-miR-101-3p
- hsa-miR-103a-3p
- hsa-miR-106b-5p
- hsa-miR-10a-5p
- hsa-miR-10b-5p
- hsa-miR-122-5p
- hsa-miR-1229-3p
- hsa-miR-124-3p
- hsa-miR-125a-5p
- hsa-miR-125b-2-3p
- hsa-miR-125b-5p
- hsa-miR-1260b
- hsa-miR-128-3p
- hsa-miR-1301-3p
- hsa-miR-140-3p
- hsa-miR-141-3p
- hsa-miR-145-5p
- hsa-miR-148b-3p
- hsa-miR-149-5p
- hsa-miR-16-5p
- hsa-miR-181a-5p
- hsa-miR-181b-5p
- hsa-miR-182-5p
- hsa-miR-183-5p
- hsa-miR-186-5p
- hsa-miR-18a-3p
- hsa-miR-192-5p
- hsa-miR-193b-3p
- hsa-miR-196a-5p
- hsa-miR-197-3p
- hsa-miR-19b-3p
- hsa-miR-200a-3p
- hsa-miR-200b-3p
- hsa-miR-200c-3p
- hsa-miR-204-5p
- hsa-miR-20a-5p
- hsa-miR-21-5p
- hsa-miR-215-5p
- hsa-miR-221-3p
- hsa-miR-222-3p
- hsa-miR-23a-3p
- hsa-miR-24-3p
- hsa-miR-26a-5p
- hsa-miR-26b-5p
- hsa-miR-27a-3p
- hsa-miR-28-5p
- hsa-miR-296-3p
- hsa-miR-29a-3p
- hsa-miR-29c-5p
- hsa-miR-30a-5p
- hsa-miR-30b-5p
- hsa-miR-30c-5p
- hsa-miR-32-5p
- hsa-miR-320a-3p
- hsa-miR-324-3p
- hsa-miR-324-5p
- hsa-miR-328-3p
- hsa-miR-331-3p
- hsa-miR-335-5p
- hsa-miR-339-5p
- hsa-miR-346
- hsa-miR-34a-5p
- hsa-miR-361-5p
- hsa-miR-365a-3p
- hsa-miR-373-3p
- hsa-miR-374a-5p
- hsa-miR-375-3p
- hsa-miR-423-5p
- hsa-miR-429
- hsa-miR-454-5p
- hsa-miR-455-3p
- hsa-miR-484
- hsa-miR-505-3p
- hsa-miR-615-3p
- hsa-miR-652-3p
- hsa-miR-671-5p
- hsa-miR-708-3p
- hsa-miR-744-5p
- hsa-miR-877-3p
- hsa-miR-877-5p
- hsa-miR-92a-3p
- hsa-miR-93-3p
- hsa-miR-93-5p
- hsa-miR-935
- hsa-miR-98-5p

microRNA set: GO0004843 ubiquitin specific protease activity
